# Tonsil-L2-MAIT

Organism: Homo sapiens
Source: Enrichr library Azimuth 2023
Set type: marker genes of a cell type
Resource: https://azimuth.hubmapconsortium.org/

Genes (9):
GPR171, CXCR6, LINC01871, EOMES, IL18RAP, DPP4, SLC4A10, FASLG, GNLY
